GO term: positive regulation of G protein-coupled receptor internalization
Species: Homo sapiens
Database: Gene Ontology annotations
Description: Any process that activates or increases the frequency, rate or extent of G protein-coupled receptor internalization.
Identifier: GO:1904022
Synonyms: positive regulation of G-protein coupled receptor internalization; up regulation of G-protein coupled receptor internalization; up-regulation of G-protein coupled receptor internalization; upregulation of G-protein coupled receptor internalization
Parent terms: is a positive regulation of receptor internalization; is a regulation of G protein-coupled receptor internalization
Regulates: positively regulates G protein-coupled receptor internalization
Aspect: biological process
Evidence codes: IDA direct assay; IEA electronic annotation; IMP mutant phenotype

Genes annotated directly (4):
- APELA (apelin receptor early endogenous ligand): involved in, IMP PMID:25639753
- APLN (apelin): involved in, IDA PMID:11359874; IEA
- APLNR (apelin receptor): involved in, IMP PMID:25639753
- APP (amyloid beta precursor protein): involved in, IDA (occurs in microglial cell; has input FPR2; occurs in astrocyte; has input FPR2) PMID:18723082
